microRNA set: AAAGUGC
Species: Mus musculus
Database: miEAA, miRBase Seed family mature

microRNAs (7):
mmu-miR-106a-5p, mmu-miR-106b-5p, mmu-miR-17-5p, mmu-miR-20a-5p, mmu-miR-20b-5p, mmu-miR-6383, mmu-miR-93-5p
